Relations of Saccharomyces cerevisiae SWI5 in curated interaction databases, through Pathway Commons

SWI5 interacts with ADA2 (BioGRID) [PMID 10319811]; CCR4 (BioGRID) [PMID 29158339]; DMC1 (BioGRID) [PMID 9335591]; NAF1 (IntAct) [PMID 14690591]; SEC63 (IntAct) [PMID 19536198]; SPC25 (BioGRID) [PMID 17634282]; SSA1 (IntAct) [PMID 19536198]; SSA2 (IntAct) [PMID 19536198]; TRA1 (IntAct/BioGRID) [PMID 11805837].